Organism: Homo sapiens
Source: Harmonizome dataset PhosphoSitePlus Substrates of Kinases
Set type: kinase
Association: substrate-kinase associations from low-throughput or high-throughput phosphoproteomics data
Measurement: association by data aggregation

Genes (3):
- HSP90AA1 (heat shock protein 90 alpha family class A member 1)
- CDK2 (cyclin dependent kinase 2)
- CDK1 (cyclin dependent kinase 1)

Set: WEE1
WEE1 G2 checkpoint kinase. This gene encodes a nuclear protein, which is a tyrosine kinase belonging to the Ser/Thr family of protein kinases. This protein catalyzes the inhibitory tyrosine phosphorylation of CDC2/cyclin B kinase, and appears to coordinate the transition between DNA replication and mitosis by protecting the nucleus from cytoplasmically activated CDC2 kinase. [provided by RefSeq, Jul 2008] (NCBI Entrez Gene Database, 7465)
Link: http://www.ncbi.nlm.nih.gov/gene/7465
